ZNF202 (zinc finger protein 202)
Homo sapiens, ChEA3 tissue library, ovary

Content: genes co-expressed with the factor in samples of this tissue

Co-expressed genes (300):
ZNF134, MPHOSPH10, MTHFD1L, SALL4P7, C17orf78, OPN1SW, KLHL11, ZNF473, NUCLEOLIN, ZNHIT6, NCBP1, HNRNPUL2, CENPI, TYW3, NSFP1, NTNG1, XPA, GIN1, ZNF322P1, GGACT, SRGAP2D, DDX46, RP11-713H12.2, USP32P3, CCDC18,
ZFP28, ATG16L1, CCDC112, SPATA31F1, GOLGA8Q, RP11-562I5.1, TMEM131L, AC092651.1, KHDRBS3, ANKRD26, LAMTOR3P2, CTD-2008P7.6, BHLHE22, FAM217A, SLC22A16, DNAAF11, DIRC1, TOMM20L, ARL15, DNAJB7, RP11-557F20.2, LRRC37B, RP11-71H17.1, RABGGTB, NOL8,
TCERG1, HTR1DP1, B4GALT6, NEMF, RP11-27I1.6, SLU7, OR6S1, ECPAS, PDCD7, YBX1P10, MYBL1, WDR35, TPT1P4, YTHDC2, DHRS12, ZNF782, AC098614.2, METTL8P1, FAM86JP, FREM3, OR2BH1P, IGF2BP2, NEIL3, CIMIP7, LDAH,
CCDC158, RNASE3, ANKHD1-EIF4EBP3, MTND1P10, RPF1, AVEN, KDM1B, GRPR, NBPF15, MTCYBP22, OR6F1, VN1R83P, ZSWIM5, OR1S1, ITIH6, AC009948.7, TAF5, CTC-448F2.6, RPS11P6, BUD13, MED1, GARIN3, CHD1, RP11-6L6.2, NFRKB,
IGHV1OR15-2, KIF2A, ZFP69, DIS3, PRSS37, RSU1P2, OR7E161P, INPP5F, C1QL3, PSPC1, WBP11P1, RP5-1065J22.4, AC068657.2, EBAG9, RP11-72M10.4, NSMAF, ANKRD62P1, SLTM, PDIA3P1, RP11-113K21.3, RP11-329J18.4, CICP22, KLRC4, BPIFB9P, RP11-209A2.1,
RP11-1060J15.5, RP3-355L5.3, RP11-27I1.4, ZKSCAN8P1, RP11-162A12.3, OR1P1, FBXO30, IQCB2P, KLHL34, RPL5P4, YLPM1, ZNF57, CCDC66, CTD-2522B17.8, VHLL, ASB9, KIF20B, RPL21P40, RP11-423F24.3, HMGB3P12, SHMT1P1, CARS1P1, ZSCAN32, UBE2Q2P6, WRN,
RMI1, RPL21P18, MICD, PSMC1P13, RP11-466G12.3, REXO1L4P, C8orf88, RP11-3D23.1, HSPD1P5, IGIP, RPS15AP11, KLHL20, CLSPN, RP11-433P17.1, DUXAP7, SLC5A11, RP11-950K24.2, LEFTY2, MTHFD2P4, RP11-700P18.2, CCDC27, RP11-436M15.1, RPL21P123, FGFR3P1, CDK8,
OCLM, RP11-281O15.7, BTF3L4P1, AGTPBP1, RBM4B, POLA1, RP11-41L14.1, YBX1P8, AC006028.11, RBM26, DTL, CTD-2375G15.1, OR1X5P, IDI2, ZNF155, ODAD2, UBE2D1, RP4-756H11.5, VPS35P1, RP11-564D11.3, ZNF23, NEMP2, RP11-32B5.2, MND1, IQCH,
RIOK2, ARL6IP6, NIN, EIF3C, KIF5B, RP4-734P14.4, SLC9B2, CEP295NL, EIF5B, KAT14, EIF3A, PNN, FBXL13, MBLAC2, RP11-458I7.1, IL1RAPL1, ZUP1, OR11I1P, LHFPL1, NOL8P1, KRT18P33, NAPB, MAGEB6, SKA3, SPDYE12,
RHOXF2B, ZNF318, AC023283.1, KB-67B5.12, TICRR, SLC35G2, SACS, CCT6A2P, MAGEE1, RP11-501C14.7, RPS12P27, VDAC1P4, MAK16, RPRD1B, PROSER1, RNF6, ZNF343, AC016691.2, SLC16A6P1, HNRNPA1P22, MMP16, TARDBPP1, RP11-497H16.8, KIF23, RP11-651J20.1,
KIF14, CEACAMP4, TTC1, OR6A2, RP11-757O6.6, ZDHHC4P1, CTD-3222D19.2, RP11-48L13.1, TMEM179, RP11-93H10.1, CD46P1, PCF11, PPIG, ERLEC1P1, MUTYH, LIN54, NUCLEOLINP2, RP11-602M11.4, OR13A1, RBL1, HNRNPK, CTAGE3P, PLAA, OR2M7, E2F7,
PHB1P4, PDSS1, FANCC, PRAMEF32P, RP11-90P5.1, OR13I1P, WDR36, CCNJP1, ETAA1, CDNF, ZNF280C, PRELID3BP6, KLRA1P, RP11-615I2.3, CTAGE6, KNL1, ST13P4, RALGAPA1P1, SCN7A, SREK1, RP11-809H16.3, WIZP1, MS4A15, CTC-344H19.6, AC244489.1
